Organism: Escherichia coli K-12
Source: Gene Ontology annotations
Aspect: biological process
Evidence codes: IDA direct assay; IEA electronic annotation

Genes annotated directly (3):
- hfq (RNA-binding protein Hfq): involved in, IEA
- rpsL (30S ribosomal subunit protein S12): acts upstream of or within, IDA PMID:7958841
- rsmC (16S rRNA m(2)G1207 methyltransferase): involved in, IDA PMID:31972066

Further genes annotated to more specific terms (2):
- trmA (tRNA m(5)U54 methyltransferase)
- truB (tRNA pseudouridine(55) synthase)

GO term: RNA folding
The process of assisting in the covalent and noncovalent assembly of single or multimeric RNAs into the correct tertiary structure.
Identifier: GO:0034337
Parent terms: is a cellular process
Child terms with annotated genes: tRNA folding (2)
